Organism: Homo sapiens
Source: Harmonizome dataset DepMap CRISPR Gene Dependency
Set type: cell line
Association: gene-cell line associations by sensitivity of cell line to gene knockdown
Measurement: relative cell proliferation

Genes (576):
TSGA13 GOLIM4 DCLK3 CEMIP2 GDF9 DYM FBN1 CERS4 DUSP6 KLF14 ATG5 APOBR HLX CD160 PRAM1 CYP2J2 PLSCR2 SYCE2 TRIM40 TRMT1 ACTN1 CHDH CHST4 JOSD1 DGLUCY
DDX60 XCL2 SYBU CDCA2 PTGFR RLIG1 ALDH4A1 DUSP1 MAP7 ZKSCAN7 TEX261 ADGRE2 TCERG1L PRLHR OR52N2 TLCD3B RSPH4A PNPLA6 MIA3 COQ9 ATXN7L3B GDF2 SLC25A37 OR52H1 GRM4
FLACC1 SULT1C2 GPBP1 TECRL BEST2 EID2 CLC ZNF491 UGT3A1 SHOX2 COLQ ANKH FAM222A IL1RAP MRTFA CTNNA2 GPAM IL36B TRIM65 ACOT11 MAP7D3 SLC25A29 MYL9 KLHL41 MLH3
APOL6 ZNF563 TM9SF3 CYP7A1 RPA4 CELF1 SLC2A7 CAPS2 NR0B1 BBX NTNG1 VKORC1 RNF7 KDM5A ZNF627 SLC4A1AP IER2 MYL11 RBM7 STEAP2 MAP2K1 RAB6B RSPO2 SLC35A1 GALNT4
DMKN CYP4X1 MRAP2 GMCL1 NDEL1 SEC24D CSF2 NEK4 NR2F6 PGLYRP4 PPP1R3D TPH2 ARRDC3 HSPB3 ERICH6 SLC6A9 C2CD5 IL17B TLE6 OR2B2 ZNF608 RTKN TM7SF3 RAD23A OR4X1
ERBIN OR2Z1 CDKN2D DAG1 HIRIP3 RAB9B RGS6 REG4 ANP32A ERP29 SEPHS1 IQSEC1 POMT2 IL1RN ARMCX1 ANO5 NKX6-1 CNOT4 ACOXL MKRN2OS HAL TSPAN33 XPO6 PROSER1 SMURF2
CTF1 CCDC83 PAPPA2 VIT ATF7IP2 ACTRT3 PZP SLC17A5 SH3BP5 SH2B1 ATXN3 ZMPSTE24 CIMAP1A KCNJ14 DAND5 MAP3K7 RARB ZNF618 GPR18 PPP6R1 UGCG BRDT RBM26 NECAB3 CFAP206
CALR PIGF RPRM AP1G2 LRRC3B ACOT6 OR5M1 OPRPN CAMK1 PPP4R1 AGBL3 EEIG1 PIN4 TMOD3 BCAS4 TCEAL2 DUSP19 SH2D7 ANKRD28 RNF31 LEP FGFBP3 RHOG ZNF575 BCO2
SLC44A2 DOC2A PAX8 USP30 UNG ADAMTS1 SLC4A5 SCN1A CRISP1 ETAA1 BCL9 OSGEPL1 HSD3B2 C19orf38 HHLA2 METTL22 TMBIM6 LIMK2 PCDH19 RABGAP1 CBLB RTBDN GARIN1B ZNF764 DGAT1
OXR1 PYDC1 FAM204A GRID1 HSP90AA1 CR2 TMEM50B DIAPH1 NWD1 RBM6 E2F1 HELZ UCN SLITRK3 HERC2 DRD4 METTL25 PPP1R13L SYT5 RANBP10 TMX1 STKLD1 SDC2 PXYLP1 SAR1A
MSN FAM91A1 PRDX3 TAGLN LGALS16 STT3B DCAF8L2 MYRIP DRAXIN SACK1C PEX5L GNA13 COPS7A KCTD16 OR5AP2 C9orf50 ZNF573 MAP10 MEX3C PEA15 USP24 SNTB2 ZDHHC16 HOXD12 CMAS
RMND5A KIF21A PHF3 SLC52A1 SCAND1 ETV4 CPEB1 FSIP2 GAN CACNA1D SORBS1 PLOD2 IGF2BP3 MAZ THUMPD1 OR8B4 C12orf56 NPAS1 PLCD4 CDHR1 MOGS IFITM5 SGSM3 EXOC4 MIER1
TMED7 GARIN3 RAPGEF1 UNC13C LTC4S ANP32E PCSK9 TOP3B DUSP3 TBC1D10B NSRP1 RWDD3 MLEC SAYSD1 LRP2 ETS1 BROX SAPCD2 FHIP1B IL12RB2 ZNF878 FKBP11 TRMT13 FGFR1OP2 NDUFA7
PLEKHS1 KCNK17 CIDEA UBE4B MEA1 SDSL SLC35C1 BRAF STARD8 CYB5R4 GADL1 IREB2 ALKBH5 OR14C36 SBK1 MPLKIP DAXX HCFC1R1 ARHGEF38 RAB27B PUM2 SLC30A6 RNFT2 FGD5 DEFB118
NR2F2 KDM6B LEMD3 NXNL1 PPM1A G0S2 TSLIG3A CCDC6 IGFL3 SLC17A8 GAS2L1 CMPK2 COG7 CKAP4 EGLN1 PHF23 CEP97 DYNAP GUCY2C KCNH5 PLEKHA4 ZNF576 SCLY ADGRB1 ANKRD23
ITGA7 PSMD9 YPEL1 ZNF543 ELOVL1 TNFRSF25 IRF5 NT5C3B MYL12A RBBP9 FBXL8 ABCG1 HACL1 SLC39A9 ASPM BCL7A PRR14 TMEM205 OXSM SCAF4 CD180 SLC44A3 AREL1 SUPT3H SLFN13
CLU SLIT1 ZRANB2 PDE6B DAB2IP SOX9 TGFBR3L SLC10A2 FAM81B RABL2A ZCCHC2 DHX32 DENND10 C1orf52 IKBKG TSGA10 RAB5IF SP2 C11orf65 CPT1A SP9 GJB2 SERAC1 FAM177B AMER2
FBLN2 DDX19A SRRM2 CD300LG TMPRSS6 LRRC14B EXOC6B HCST TRIM3 PRAMEF1 QSOX2 PPIH HEBP1 TULP1 EPC2 E2F3 TMEM40 PERP ARHGAP27 TXK NHERF1 ZKSCAN2 DMRTA1 BMAL1 CD3D
RRAGB CUZD1 TMEM63C ROBO4 VIPR2 CCDC17 COL5A1 GPX8 ZSWIM2 OR7G3 ZNF680 LCE3A PAK4 ARHGAP9 VPS36 CACNA1A RASIP1 SUGCT ZNF208 SECISBP2 SGPP1 WFIKKN1 CHCHD5 ZNF287 GLS2
CDNF KIFC1 MRM1 CD300LB KRTAP5-2 MATN1 CEACAM21 FCHO2 POLR2M CNKSR2 TAS1R1 CKAP2L SLFN12L MYBL1 FRG2C TCTA STXBP5L ITFG1 OR51M1 LGSN SHLD1 ETFRF1 USP1 PMM2 LAT
MTHFSD TSPAN18 RYR2 GABARAP APOM SLC16A11 NCK1 CERS2 SUCLG1 ZFYVE1 PPP6R3 FEV NAP1L2 PTRH1 ZNF527 PHOSPHO1 VWA8 OR4K14 PODXL TAS2R10 SLC4A3 SSH1 PCDHGA8 IGFBP3 DDX53
CCDC68 NFRKB LPO SRD5A1 SNX4 CDK5RAP2 FAM181B CRISP3 KDR PRR35 ERO1B PLSCR5 IMPDH1 PGGHG PDK3 C20orf96 NACC1 PPM1G LRRC75B SI FBN3 PCARE PRKRIP1 CPLX1 SCGB1D2
DGKI DNAH7 FRMPD2 UBA6 CCL19 TRIM47 TMPO OCRL DNALI1 C16orf86 ZNF93 KANK3 FAM194C SMYD5 SLC35E1 TIGD3 ABCA5 PLEKHD1 RAMP3 VCL HSPA6 ICA1 LSM14A NONO VPS4A
TAF7L

Gene set: OCIP5X
Serous Ovarian Cancer cell line (Cancer Dependency Map)
Link: https://depmap.org/portal/cell_line/ACH-001370
